Organism: Homo sapiens
Source: Harmonizome dataset DisGeNET Gene-Disease Associations
Set type: disease
Association: gene-disease associations curated from genetic association studies
Measurement: genetic association by data aggregation from genome-wide association and other genetic association studies

Genes (149):
STAT6 NGF GSTT1 EPCAM ZGLP1 VEGFA CDK2 BDNF BRAF NAB2 PLAG1 BGN PRSS58 HDAC1 MLH1 GSTM3 CLDN1 CAMKMT MGMT CALM3 KRIT1 MAP2 TGFB1 PINX1 ABO
GPT SERPINA1 CDKN1C KLK3 MIF AMACR ADIPOQ CXCL8 NOTCH1 SMURF1 BCL2 CCKBR HLA-DQA1 FOXP3 NCOA2 BIRC2 CCND1 GLP1R CDH1 TNF EPHB4 CDKN2A MMP9 BHLHE22 CD40
CBX4 IL1B HP CALM2 PRSS3 CPA1 S100A8 PECAM1 TP53 ERBB2 CLDN7 CYP17A1 PGR CRISPLD2 IL4 SPHK2 HIF1A F13A1 CD274 PROS1 FOXD1 PDCD1 PCNA LCN2 MSR1
DLL4 CDKN1B IL10 DSPP RERE KRT19 PRSS2 GAST MUC1 MT-CO2 APP PSAT1 GPI PTGS2 CD99 CYP1B1 MAPK3 NGFR PIK3CA IL1A CALM1 S100A9 UBB HDGF MPO
HOXB13 SYP APC HEY1 CFTR PANX3 NPEPPS OR10A4 CP BRCA2 HLA-DQB1 MBL2 MUC5AC DLC1 GSTM1 CTRC EHMT1 ELAC2 CTSB CRP MGST1 TSC2 CELA3B MUC6 GDNF
PGPEP1 FCGR2B PIK3CB HDAC6 LGR5 SPINK1 GCG TLR4 CPB2 PRSS1 FAP IRF1 RNASEL HDAC9 ABL2 PIK3CG MAGEC1 SRD5A2 APOL3 CASR LZTS1 PIK3CD SOX9 ERCC1

Set: Hereditary Pancreatitis
Link: https://www.disgenet.org/browser/0/1/0/C0238339
